NHLH2 (Homo sapiens): relations recorded in MSigDB transcription factor motif sets

NHLH2 has its expression controlled by ATP12A; CDX2; CUX1; FOXM1; GATA1; HNF1A; IL10; IRF1; KLF12; LEF1; MAZ; MECOM; MEIS1; MYOD1; ONECUT1; PAX4; PBX1; REPIN1; STAT1; TAL1; TCF3; TCF4; TFAP4; TGIF1; UBP1.
NHLH2 has its expression controlled by ZHX2.